# U2 snRNA binding

Organism: Macaca mulatta
Source: Gene Ontology annotations
Aspect: molecular function
Evidence codes: IBA biological aspect of ancestor; IEA electronic annotation

Binding to a U2 small nuclear RNA (U2 snRNA).

Genes annotated directly (6):
- A0A1D5R225: enables, IBA
- ISG20 (interferon stimulated exonuclease gene 20): enables, IEA
- LSM2 (LSM2 homolog, U6 small nuclear RNA and mRNA degradation associated): enables, IBA
- RO60 (Ro60, Y RNA binding protein): enables, IEA
- SF3B3 (splicing factor 3b subunit 3): enables, IBA
- SNRPA1 (small nuclear ribonucleoprotein polypeptide A'): enables, IEA; IBA

Identifier: GO:0030620
Parent terms: is a snRNA binding
